# AHDC1 (AT-hook DNA binding motif containing 1)

Organism: Homo sapiens
Source: TransmiR v3, ChIP-seq

Level 1: binding at a predicted promoter (44):
- hsa-mir-4678
- hsa-mir-3142
- hsa-mir-5093
- hsa-mir-4726
- hsa-mir-4526
- hsa-mir-12136
- hsa-mir-6505
- hsa-mir-1243
- hsa-mir-1185-1
- hsa-mir-6753
- hsa-mir-5707
- hsa-mir-885
- hsa-mir-4633
- hsa-mir-4485
- hsa-mir-655
- hsa-mir-487b
- hsa-mir-4441
- hsa-mir-889
- hsa-mir-6744
- hsa-mir-7-3
- hsa-mir-3926-2
- hsa-mir-4317
- hsa-mir-4793
- hsa-mir-146a
- hsa-mir-4696
- hsa-mir-4734
- hsa-mir-3150b
- hsa-mir-4437
- hsa-mir-2467
- hsa-mir-1185-2
- hsa-mir-5190
- hsa-mir-4728
- hsa-mir-1284
- hsa-mir-4440
- hsa-mir-544a
- hsa-mir-4503
- hsa-mir-595
- hsa-mir-8082
- hsa-mir-7161
- hsa-mir-3680-2
- hsa-mir-381
- hsa-mir-153-2
- hsa-mir-101-2
- hsa-mir-539

Level 2: binding at a promoter supported by high-throughput data (6):
- hsa-mir-3128
- hsa-mir-4506
- hsa-mir-499a
- hsa-mir-5001
- hsa-mir-591
- hsa-mir-877
